Organism: Canis lupus familiaris
Source: Gene Ontology annotations
Aspect: biological process
Evidence codes: IBA biological aspect of ancestor; IEA electronic annotation; ISS sequence or structural similarity

Genes annotated directly (5):
- ATG14 (autophagy related 14): involved in, IBA; IEA
- ATP2A2 (ATPase sarcoplasmic/endoplasmic reticulum Ca2+ transporting 2): involved in, ISS
- SNAP29 (synaptosome associated protein 29): involved in, IEA
- STX17 (syntaxin 17): involved in, IEA
- VMP1 (vacuole membrane protein 1): involved in, IEA

GO term: autophagosome membrane docking
The initial attachment of an autophagosome membrane to a target membrane, mediated by proteins protruding from the membrane of the vesicle and the target membrane. Docking requires only that the two membranes come close enough for these proteins to interact and adhere.
Identifier: GO:0016240
Synonyms: autophagic vacuole docking
Parent terms: is a organelle localization by membrane tethering; part of autophagosome maturation
